high-density lipoprotein particle binding
Macaca mulatta, Gene Ontology annotations

Binding to high-density lipoprotein particle, a lipoprotein particle with a high density (typically 1.063-1.21 g/ml) and a diameter of 5-10 nm that contains APOAs and may contain APOCs and APOE.

Identifier: GO:0008035
Synonyms: HDL binding
Parent terms: is a lipoprotein particle binding
Aspect: molecular function
Evidence codes: IBA biological aspect of ancestor; IEA electronic annotation

Genes annotated directly (1):
- APOA2 (apolipoprotein A2): enables, IBA; IEA

Genes annotated directly: enables, IEA (5):
APOA1 CD36 PLTP SCARB1 TREM2
